# SMC1A (structural maintenance of chromosomes 1A) (part 2 of 7)

Organism: Homo sapiens
Source: GTRD 20.06
Method: at least one ChIP-seq meta-cluster of the factor in the promoter, -1000 to +100 bp from the transcription start site

Bound genes, continued:
C10orf67, C10orf88, C10orf88B, C10orf90, C10orf95-AS1, C11orf21, C11orf24, C11orf42, C11orf52, C11orf65, C11orf68, C11orf71, C11orf91, C11orf96, C11orf97, C11orf98, C12orf42, C12orf43, C12orf56, C12orf57, C12orf60, C12orf76, C14orf119, C14orf93, C15orf40,
C15orf61, C16orf46, C16orf54, C16orf95-DT, C17orf113, C17orf114, C17orf58, C17orf75, C18orf32, C18orf54, C19orf12, C19orf33, C19orf38, C19orf44, C19orf47, C19orf48P, C19orf53, C19orf73, C1D, C1GALT1, C1GALT1C1, C1GALT1C1L, C1orf105, C1orf116, C1orf122,
C1orf159, C1orf198, C1orf21, C1orf21-DT, C1orf210, C1orf220, C1orf35, C1orf50, C1orf52, C1orf53, C1orf56, C1orf74, C1QA, C1QB, C1QBP, C1QL1, C1QL2, C1QL3, C1QL4, C1QTNF1, C1QTNF12, C1QTNF2, C1QTNF6, C1R, C1RL,
C1RL-AS1, C1S, C2, C20orf203, C20orf96, C21orf58, C21orf91, C22orf23, C22orf39, C2CD2, C2CD2L, C2CD3, C2CD4A, C2CD4C, C2CD5, C2orf42, C2orf48, C2orf76, C2orf92, C3, C3AR1, C3orf18, C3orf36, C3orf38, C3orf49,
C3orf62, C3orf70, C3orf80, C4orf17, C4orf33, C4orf36, C4orf46, C5, C5AR1, C5AR2, C5orf15, C5orf24, C5orf34, C5orf46, C5orf47, C5orf63, C6orf120, C6orf136, C6orf141, C6orf47, C6orf52, C6orf58, C6orf62, C6orf89, C7orf25,
C7orf57, C8G, C8orf33, C8orf44, C8orf48, C8orf74, C8orf76, C8orf82, C9, C9orf43, C9orf72, C9orf78, C9orf85, CA1, CA11, CA12, CA13, CA2, CA5AP1, CA5BP1, CA8, CAAP1, CAB39, CAB39L, CABCOCO1,
CABIN1, CABLES1, CABLES2, CABP1, CABP1-DT, CABP7-DT, CACFD1, CACHD1, CACNA1A, CACNA1D, CACNA1E, CACNA1G, CACNA1H, CACNA1I, CACNA2D1, CACNA2D2, CACNA2D4, CACNB1, CACNB3, CACNG2, CACNG6, CACNG7, CACTIN, CACUL1, CACYBP,
CAD, CADM1, CADM2, CADPS, CADPS2, CAGE1, CALB1, CALB2, CALCA, CALCB, CALCOCO2, CALCP, CALCRL, CALD1, CALHM2, CALHM3, CALHM5, CALHM6, CALM1, CALM2, CALM3, CALML4, CALN1, CALR, CALR3,
CAMK1, CAMK1D, CAMK2B, CAMK2D, CAMK2G, CAMK4, CAMKK2, CAMKMT, CAMLG, CAMP, CAMSAP1, CAMTA1, CAMTA2, CAND1, CAND2, CANT1, CANX, CAP1, CAP1P2, CAP2, CAPG, CAPN1, CAPN1-AS1, CAPN10, CAPN10-DT,
CAPN12, CAPN13, CAPN14, CAPN2, CAPN5, CAPN7, CAPN8, CAPNS1, CAPRIN1, CAPRIN2, CAPS, CAPS2, CAPSL, CAPZA1, CAPZA2, CAPZB, CARD10, CARD14, CARD16, CARD19, CARD8, CARD8-AS1, CARF, CARM1, CARMIL1,
CARMIL2, CARMIL3, CARNMT1, CARS1, CARS2, CASC11, CASC18, CASC2, CASC3, CASD1, CASK, CASKIN2, CASP1, CASP10, CASP2, CASP3, CASP4, CASP5, CASP6, CASP7, CASP8, CASP9, CASR, CASS4, CAST,
CASTOR1, CASTOR3P, CASZ1, CAT, CATIP, CATIP-AS1, CATSPER1, CATSPER2P1, CATSPER4, CATSPERD, CATSPERE, CATSPERG, CATSPERQ, CATSPERT, CATSPERZ, CAV1, CAV2, CAV2-DT, CAVIN2, CBFA2T2, CBFA2T3, CBFB, CBL, CBLC, CBLL1,
CBLL1-AS1, CBLN1, CBLN2, CBLN3, CBR3-AS1, CBX1, CBX2, CBX3, CBX3P2, CBX4, CBX5, CBX6, CBX7, CBX8, CBY1, CC2D1A, CC2D1B, CC2D2A, CC2D2B, CCAR1, CCAR2, CCBE1, CCDC102B, CCDC106, CCDC107,
CCDC110, CCDC112, CCDC117, CCDC12, CCDC121, CCDC122, CCDC124, CCDC125, CCDC127, CCDC13, CCDC134, CCDC137, CCDC137P1, CCDC138, CCDC14, CCDC140, CCDC141, CCDC142, CCDC144A, CCDC144CP, CCDC144NL, CCDC146-AS1, CCDC148, CCDC149, CCDC15,
CCDC150, CCDC157, CCDC159, CCDC162P, CCDC163, CCDC167, CCDC170, CCDC171, CCDC175, CCDC177, CCDC178, CCDC18, CCDC181, CCDC184, CCDC186, CCDC190, CCDC191, CCDC192, CCDC194, CCDC196, CCDC197, CCDC200, CCDC22, CCDC24, CCDC28A,
CCDC28A-AS1, CCDC3, CCDC33, CCDC33-AS1, CCDC34, CCDC38, CCDC39-AS1, CCDC40, CCDC42, CCDC43, CCDC47, CCDC57, CCDC59, CCDC6, CCDC61, CCDC62, CCDC63, CCDC66, CCDC69, CCDC7, CCDC71L, CCDC74A, CCDC77, CCDC78, CCDC81,
CCDC82, CCDC83, CCDC85A, CCDC85C, CCDC86, CCDC86P2, CCDC87, CCDC88A, CCDC88B, CCDC88C, CCDC88C-DT, CCDC9, CCDC90B, CCDC91, CCDC92, CCDC92B, CCDC93, CCDC97, CCDC9B, CCER1, CCHCR1, CCKBR, CCL13, CCL15, CCL16,
CCL19, CCL2, CCL22, CCL23, CCL24, CCL25, CCL27, CCL3, CCL3-AS1, CCL3L3, CCL4, CCL4L2, CCL5, CCL7, CCL8, CCM2, CCM2L, CCN1, CCN2, CCN5, CCNA1, CCNA2, CCNB1, CCNB1IP1, CCNB2,
CCNB3, CCNC, CCND1, CCND2, CCND2-AS1, CCND3, CCNDBP1, CCNE1, CCNE2, CCNF, CCNG1, CCNG2, CCNH, CCNI, CCNI2, CCNJ, CCNJL, CCNK, CCNL1, CCNL2, CCNQ, CCNT1, CCNT2, CCNY, CCNYL1,
CCPG1, CCR1, CCR3, CCR5, CCR5AS, CCR7, CCRL2, CCS, CCSER1, CCSER2, CCT2, CCT3, CCT4, CCT5, CCT6A, CCT6B, CCT6P1, CCT6P3, CCT7, CCT8, CCZ1, CCZ1B, CCZ1P1, CD101, CD101-AS1,
CD151, CD163L1, CD164, CD1D, CD1E, CD200, CD209, CD22, CD24, CD244, CD247, CD274, CD276, CD28, CD2AP, CD2BP2, CD300A, CD300LF, CD300LG, CD320, CD33, CD36, CD37, CD38, CD3D,
CD4, CD40, CD44, CD46, CD47, CD48, CD53, CD55, CD58, CD59, CD6, CD63, CD68, CD70, CD72, CD74, CD79A, CD80, CD81, CD81-AS1, CD82, CD83, CD86, CD8A, CD9,
CD93, CD99, CD99L2, CD99P1, CDADC1, CDAN1, CDC123, CDC14A, CDC14B, CDC16, CDC20, CDC25B, CDC25C, CDC26, CDC27, CDC34, CDC37, CDC37L1, CDC37L1-DT, CDC42, CDC42BPA, CDC42BPB, CDC42BPG, CDC42EP2, CDC42EP3,
CDC42EP4, CDC42SE1, CDC42SE2, CDC45, CDC50A, CDC5L, CDC6, CDC7, CDC73, CDCA2, CDCA4, CDCA4P1, CDCA5, CDCA7, CDCA7L, CDCP1, CDCP2, CDH1, CDH11, CDH12, CDH15, CDH17, CDH18, CDH2, CDH22,
CDH23, CDH24, CDH26, CDH3, CDH5, CDH8, CDHR1, CDHR2, CDHR3, CDHR4, CDIN1, CDIP1, CDIPT, CDIPTOSP, CDK1, CDK10, CDK11A, CDK11B, CDK12, CDK13, CDK14, CDK15, CDK16, CDK17, CDK18,
CDK19, CDK20, CDK2AP1, CDK2AP2, CDK3, CDK4, CDK5, CDK5R1, CDK5R2, CDK5RAP1, CDK5RAP2, CDK5RAP3, CDK6, CDK6-AS1, CDK7, CDK9, CDKAL1, CDKL1, CDKL2, CDKL3, CDKL4, CDKN1A, CDKN1B, CDKN1C, CDKN2A,
CDKN2AIP, CDKN2B, CDKN2B-AS1, CDKN2C, CDKN2D, CDKN3, CDNF, CDR2, CDRT15P3, CDS1, CDS2, CDT1, CDV3, CDYL, CDYL-AS1, CDYL2, CEACAM1, CEACAM16-AS1, CEACAM19, CEACAM21, CEACAM4, CEACAM5, CEACAM7, CEACAM8, CEBPA,
CEBPA-DT, CEBPB, CEBPB-AS1, CEBPD, CEBPG, CECR2, CELA2A, CELA3B, CELF1, CELF2, CELF3, CELF4, CELF5, CELF6, CELSR1, CELSR2, CELSR3, CEMIP, CEMIP2, CEMP1, CENATAC, CEND1, CENPA, CENPB, CENPBD1P,
CENPC, CENPCP1, CENPE, CENPH, CENPL, CENPM, CENPO, CENPP, CENPS, CENPS-CORT, CENPT, CENPU, CENPV, CENPX, CEP104, CEP112, CEP120, CEP126, CEP128, CEP131, CEP135, CEP15, CEP162, CEP164, CEP170,
CEP170B, CEP19, CEP192, CEP192P1, CEP20, CEP250, CEP295, CEP350, CEP41, CEP43, CEP44, CEP57, CEP63, CEP68, CEP70, CEP72, CEP76, CEP83, CEP83-DT, CEP85, CEP89, CEP95, CEP97, CEPT1, CERCAM,
CERK, CERKL, CEROX1, CERS2, CERS5, CERS6, CERT1, CES2, CES3, CES4A, CES5A, CETN3, CETN3-AS1, CFAP119, CFAP126, CFAP161, CFAP184, CFAP20, CFAP206, CFAP20DC, CFAP20DC-AS1, CFAP210, CFAP251, CFAP263, CFAP276,
CFAP298, CFAP298-TCP10L, CFAP36, CFAP410, CFAP418, CFAP43, CFAP45, CFAP46, CFAP53, CFAP54, CFAP57, CFAP58, CFAP58-DT, CFAP61, CFAP65, CFAP68, CFAP69, CFAP69P1, CFAP74, CFAP91, CFAP96, CFAP97, CFAP99, CFB, CFDP1,
CFL1, CFL1P1, CFL2, CFLAR, CFLAR-AS1, CGAS, CGB1, CGB2, CGB7, CGGBP1, CGN, CGREF1, CGRRF1, CH25H, CHAC1, CHAC2, CHAF1A, CHAMP1, CHAT, CHCHD1, CHCHD10, CHCHD2, CHCHD3, CHCHD4, CHCHD5,
CHCHD6, CHCHD7, CHCT1, CHD1, CHD1L, CHD2, CHD3, CHD4, CHD5, CHD7, CHD8, CHD9, CHD9NB, CHEK1, CHEK2, CHERP, CHFR, CHGB, CHI3L1, CHI3L2, CHIC2, CHID1, CHILL1, CHIT1, CHKA,
CHKB, CHKB-DT, CHL1, CHLSN, CHM, CHML, CHMP1A, CHMP1B, CHMP2A, CHMP3, CHMP4A, CHMP4C, CHMP5, CHMP6, CHMP7, CHN1, CHN2, CHODL, CHP1, CHPF2, CHPT1, CHRAC1, CHRD, CHRDL2, CHRM1-AS1,
CHRM3, CHRM4, CHRNA3, CHRNA4, CHRNA5, CHRNA7, CHRNB1, CHRNB4, CHRNE, CHROMR, CHST11, CHST12, CHST13, CHST14, CHST15, CHST7, CHST8, CHSY1, CHTF18, CHTF8, CHTOP, CHUK, CHURC1, CHURC1-FNTB, CIAO1,
CIAO2A, CIAO2B, CIAO3, CIART, CIB1, CIB2, CIB4, CIBAR1, CIBAR1-DT, CIC, CIDEB, CIDECP1, CIITA, CILK1, CILP, CIMAP1B, CIMAP3, CIMIP1, CIMIP2C, CIMIP5, CIMIP6, CIP2A, CIPC, CIRBP, CIRSR,
CISD1, CISD2, CISD3, CISH, CISTR, CIT, CITED1, CITED2, CITED4, CIZ1, CKAP2L, CKAP4, CKAP5, CKB, CKLF, CKLF-CMTM1, CKS1B, CKS2, CLASP1, CLASP2, CLASRP, CLCC1, CLCF1, CLCN2, CLCN3,
CLCN4, CLCN5, CLCN6, CLCN7, CLDN1, CLDN10, CLDN12, CLDN14, CLDN14-AS1, CLDN16, CLDN2, CLDN23, CLDN3, CLDN34, CLDN4, CLDN5, CLDN6, CLDN7, CLDND1, CLDND1-AS1, CLDND2, CLEC10A, CLEC12B, CLEC16A, CLEC17A,
CLEC1A, CLEC20A, CLEC2D, CLEC2L, CLEC4D, CLEC4G, CLEC4OP, CLECL1P, CLGN, CLHC1, CLIC1, CLIC4, CLINT1, CLIP1, CLIP2, CLIP4, CLK1, CLK2, CLK3, CLK4, CLMN, CLMP, CLN3, CLN6, CLN8,
CLN8-AS1, CLNS1A, CLOCK, CLP1, CLPB, CLPP, CLPTM1, CLPTM1L, CLPX, CLSTN1, CLSTN2, CLSTN3, CLTA, CLTB, CLTC, CLTCL1, CLU, CLUH, CLUHP3, CLUL1, CLYBL, CMAHP, CMAS, CMBL, CMC1,
CMC2, CMIP, CMKLR1, CMPK1, CMPK2, CMTM2, CMTM3, CMTM4, CMTM6, CMTM7, CMTM8, CMTR1, CMTR2, CNBD2, CNBP, CNDP2, CNEP1R1, CNGA4, CNGB1, CNIH1, CNIH2, CNIH3, CNIH3-AS2, CNIH4, CNKSR1,
CNKSR3, CNMD, CNN1, CNN2, CNN3, CNNM2, CNNM3, CNNM4, CNOT1, CNOT10, CNOT11, CNOT12, CNOT2, CNOT3, CNOT4, CNOT6L, CNOT7, CNOT8, CNOT9, CNP, CNPPD1, CNPY1, CNPY2, CNPY3, CNPY4,
CNR1, CNRIP1, CNST, CNTD1, CNTLN, CNTN2, CNTN3, CNTN4, CNTN5, CNTNAP2, CNTNAP3B, CNTNAP3C, CNTNAP5, CNTNAP5-DT, CNTRL, CNTROB, COA1, COA3, COA4, COA5, COA6, COA6-AS1, COA7, COA8, COASY,
COBLL1, COCH, COG1, COG2, COG3, COG4, COG5, COG6, COG7, COG8, COIL, COL11A1, COL12A1, COL13A1, COL14A1, COL16A1, COL17A1, COL18A1, COL18A1-AS2, COL19A1, COL1A1, COL21A1, COL22A1, COL23A1, COL25A1,
COL25A1-DT, COL27A1, COL4A4, COL4A5, COL4A6, COL6A1, COL6A2, COL6A4P1, COL7A1, COL8A1, COL8A2, COL9A2, COL9A3, COLCA1, COLGALT1, COLQ, COMMD1, COMMD10, COMMD2, COMMD3, COMMD3-BMI1, COMMD4, COMMD5, COMMD6, COMMD7,
COMMD8, COMMD9, COMT, COMTD1, COP1, COP1P1, COPA, COPB1, COPE, COPG1, COPG2, COPRS, COPS2, COPS3, COPS4, COPS5, COPS7A, COPS7B, COPS8, COPS8-DT, COPS9, COPZ1, COPZ2, COQ10A, COQ10B,
COQ2, COQ3, COQ4, COQ5, COQ6, COQ7, COQ7-DT, COQ8A, COQ8B, CORIN, CORO1A, CORO1B, CORO1C, CORO2A, CORO2B, CORO6, CORO7, CORO7-PAM16, COTL1, COX10, COX10-DT, COX14, COX15, COX16, COX17,
COX18, COX19, COX20, COX5A, COX5B, COX6A1, COX6B1, COX6B1P7, COX6B2, COX6C, COX6CP5, COX6CP7, COX7A2, COX7A2L, COX7B, COX7CP3, COX8A, COX8C, COXFA4, COXFA4L2, COXFA4L3, CP, CPA3, CPA4, CPA5,
CPAMD8, CPAP, CPB2-AS1, CPD, CPE, CPEB1, CPEB1-AS1, CPEB2, CPEB2-DT, CPEB3, CPEB4, CPED1, CPLANE2, CPLX2, CPLX3, CPM, CPNE1, CPNE2, CPNE4, CPNE5, CPNE7, CPNE8, CPOX, CPPED1, CPQ,
CPSF1, CPSF3, CPSF4, CPT1B, CPT1C, CPT2, CPVL, CPXM1, CR2, CR559946.1, CRABP2, CRACD, CRACDL, CRACR2A, CRADD, CRB2, CRBN, CRCP, CREB1, CREB3, CREB3L1, CREB3L2, CREB3L4, CREB5, CREBBP,
CREBL2, CREBRF, CREBZF, CREG2, CRELD1, CRELD2, CREM, CRHR1, CRHR2, CRIM1, CRIM1-DT, CRIP1, CRIP3, CRIPT, CRISPLD2, CRK, CRKL, CRLF1, CRLF2, CRLF3, CRLS1, CRNKL1, CROCC, CROCCP2, CROCCP3,
CROT, CRPPA-AS1, CRTAM, CRTAP, CRTC1, CRTC2, CRTC3, CRTC3-AS1, CRY2, CRYBA2, CRYBB2, CRYBB2P1, CRYBG1, CRYBG2, CRYBG3, CRYGS, CRYL1, CRYM, CRYZ, CRYZL1, CRYZL2P, CRYZL2P-SEC16B, CS, CSAD, CSAG2,
CSAG3, CSDE1, CSF1, CSF1R, CSF2RA, CSF2RB, CSF3R, CSGALNACT1, CSGALNACT1-AS1, CSGALNACT2, CSGALNACT2-DT, CSH2, CSHL1, CSK, CSKMT, CSMD1, CSMD3, CSNK1A1, CSNK1D, CSNK1E, CSNK1G1, CSNK1G2, CSNK1G3, CSNK2A1, CSNK2A2,
CSNK2B, CSPP1, CSRNP1, CSRNP2, CSRP1, CSRP1-AS1, CST2, CST9, CST9LP2, CSTA, CSTB, CSTBP1, CSTF1, CSTF2, CSTF2T, CSTPP1, CT45A1, CT45A10, CT62, CT66, CT69, CT75, CTBP1, CTBP1-DT, CTBP2,
CTBS, CTC1, CTCF, CTCFL, CTDNEP1, CTDP1, CTDP1-DT, CTDSP1, CTDSP2, CTDSPL, CTDSPL2, CTHRC1, CTIF, CTNNA1, CTNNA1-AS1, CTNNA2, CTNNA3, CTNNB1, CTNNBIP1, CTNNBL1, CTNND1, CTNND2, CTNS, CTPS1, CTPS2,
CTR9, CTSA, CTSB, CTSC, CTSD, CTSF, CTSH, CTSL, CTSO, CTSS, CTSV, CTSW, CTSZ, CTTN, CTTNBP2, CTU1, CTU2, CTXN1, CTXN2, CUEDC1, CUEDC2, CUL1, CUL2, CUL3, CUL4A,
CUL4B, CUL5, CUL7, CUL9, CUTC, CUX1, CUX2, CWC15, CWC25, CWC27, CWH43, CXCL1, CXCL11, CXCL12, CXCL16, CXCL2, CXCL3, CXCL5, CXCL8, CXCR1, CXCR2, CXCR4, CXCR5, CXorf38, CXorf58,
CXorf66, CXXC1, CXXC4, CXXC5, CXXC5-AS1, CYB561, CYB561A3, CYB561D1, CYB5A, CYB5B, CYB5D1, CYB5D2, CYB5R3, CYB5R4, CYBA, CYBC1, CYBRD1, CYC1, CYCS, CYFIP1, CYFIP2, CYGB, CYLD, CYMP, CYP11A1,
CYP1A1, CYP1A2, CYP1B1, CYP1B1-AS1, CYP1D1P, CYP20A1, CYP24A1, CYP26A1, CYP27A1, CYP2A7, CYP2AB1P, CYP2E1, CYP2J2, CYP2R1, CYP2S1, CYP2T1P, CYP2U1, CYP2W1, CYP39A1, CYP46A1, CYP4A11, CYP4B1, CYP4V2, CYP51A1, CYP51A1-AS1,
CYREN, CYRIB, CYSTM1, CYTH1, CYTH2, CYTH3, CYTH4, CYTIP, CZIB, CZIB-DT, D2HGDH, DAAM1, DAAM2, DAB1, DAB2, DAB2IP, DACH2, DACT1, DACT3, DACT3-AS1, DAD1, DAG1, DAGLA, DAGLB, DALRD3,
DANCR, DAND5, DANT2, DAP, DAP-DT, DAP3, DAPK1, DAPK2, DAPK3, DAPP1, DARS1, DARS1-AS1, DARS2, DAW1, DAXX, DAZAP1, DAZAP2, DBF4, DBF4B, DBH-AS1, DBI, DBIL5P, DBN1, DBNDD1, DBNL,
DBP, DBR1, DBT, DCAF1, DCAF11, DCAF12, DCAF13, DCAF15, DCAF16, DCAF17, DCAF5, DCAF6, DCAF7, DCAF8, DCAKD, DCBLD1, DCBLD2, DCC, DCDC1, DCDC2C, DCHS1, DCK, DCLK1, DCLK2, DCLRE1A,
DCLRE1B, DCLRE1C, DCP1A, DCP1B, DCPH1, DCPS, DCTD, DCTN1, DCTN2, DCTN4, DCTN5, DCTN6, DCTN6-DT, DCTPP1, DCUN1D2, DCUN1D3, DCUN1D4, DCUN1D5, DCXR, DCXR-DT, DDA1, DDAH1, DDAH2, DDB2, DDHD1,
DDHD1-DT, DDHD2, DDI2, DDIAS, DDIT4, DDIT4-AS1, DDIT4L-AS1, DDR1, DDR2, DDRGK1, DDX1, DDX10, DDX11, DDX11-AS1, DDX11L10, DDX11L17, DDX11L2, DDX11L5, DDX17, DDX18, DDX19A, DDX19A-DT, DDX19B, DDX20, DDX21,
DDX23, DDX24, DDX27, DDX31, DDX39A, DDX39B, DDX39B-AS1, DDX39BP2, DDX3P2, DDX3X, DDX41, DDX42, DDX46, DDX47, DDX49, DDX5, DDX50, DDX51, DDX52, DDX55, DDX59, DDX59-AS1, DDX6, DDX60L, DEAF1,
DECR1, DECR2, DEDD, DEDD2, DEF6, DEF8, DEFB1, DEFB121, DEFB123, DEGS1, DEK, DELEC1, DEMA1, DENND10, DENND11, DENND1A, DENND1B, DENND1C, DENND2A, DENND2B, DENND2D, DENND3, DENND3-AS1, DENND4A, DENND4B,
DENND4C, DENND5A, DENND5B, DENND5B-AS1, DENND6A, DENND6A-DT, DENND6B, DENR, DEPDC1, DEPDC1B, DEPDC4, DEPDC5, DEPDC7, DEPP1, DEPTOR, DERA, DERL1, DERL2, DERL3, DESI1, DESI2, DET1, DFFA, DFFB, DGAT1,
DGAT2, DGAT2-DT, DGCR5-1, DGCR8, DGKA, DGKB, DGKD, DGKG, DGKH, DGKI, DGKQ, DGKZ, DGLUCY, DGUOK, DGUOK-AS1, DHCR24, DHCR7, DHCR7-DT, DHDDS, DHDH, DHFR, DHFR2, DHH-AS1, DHODH, DHPS,
DHRS1, DHRS11, DHRS12, DHRS13, DHRS3, DHRS4, DHRS4-AS1, DHRS4L1, DHRS4L2, DHRS7, DHRS9, DHTKD1, DHX16, DHX30, DHX32, DHX33, DHX34, DHX35, DHX36, DHX37, DHX38, DHX40, DHX57, DHX58, DHX8,
DHX9, DIABLO, DIAPH1, DIAPH1-AS1, DIAPH2, DICER1, DICER1-AS1, DIDO1, DIMT1P1, DIO1, DIO2, DIO2-AS1, DIO3, DIO3OS, DIP2A, DIP2B, DIP2C, DIPK2A, DIRAS2, DIRAS3, DIRC3, DIS3, DIS3L, DIS3L-AS1, DIS3L2,
DISC1, DISP1, DISP3, DIXDC1, DKC1, DKK1, DKK2-AS2, DLAT, DLC1, DLEU2, DLG1, DLG1-AS1, DLG2, DLG3, DLG4, DLG5, DLGAP1, DLGAP1-AS6, DLGAP2, DLGAP3, DLGAP4, DLGAP4-AS1, DLL1, DLL3, DLL4,
DLST, DLX1, DLX2, DLX2-DT, DLX3, DLX4, DLX6, DMAC2, DMAC2L, DMAP1, DMC1, DMD, DMGDH, DMKN, DMP1-AS1, DMPK, DMRT2, DMTF1, DMTN, DMWD, DMXL1, DMXL2, DNA2, DNAAF1, DNAAF10,
DNAAF11, DNAAF19, DNAAF3, DNAAF5, DNAAF9, DNAH10, DNAH11, DNAH12, DNAH14, DNAH17, DNAH2, DNAH5, DNAH7, DNAI1, DNAI3, DNAI4, DNAI7, DNAJA1, DNAJA2, DNAJA2-DT, DNAJA3, DNAJA4-DT, DNAJB1, DNAJB11, DNAJB12,
DNAJB13, DNAJB2, DNAJB4, DNAJB5, DNAJB6, DNAJB9, DNAJC1, DNAJC10, DNAJC11, DNAJC12, DNAJC13, DNAJC14, DNAJC16, DNAJC17, DNAJC18, DNAJC19, DNAJC2, DNAJC24, DNAJC25, DNAJC25-GNG10, DNAJC27, DNAJC27-AS1, DNAJC28, DNAJC3, DNAJC3-DT,
DNAJC30, DNAJC4, DNAJC5, DNAJC6, DNAJC7, DNAJC8, DNAJC9, DNAJC9-AS1, DNAL1, DNASE1, DNASE1L3, DNASE2, DNER, DNHD1, DNLZ, DNM1, DNM1L, DNM2, DNM3, DNMBP, DNMBP-AS1, DNMT1, DNMT3A, DNMT3B, DNPEP,
DNPH1, DNTTIP1, DNTTIP2, DOC2A, DOCK1, DOCK10, DOCK11, DOCK2, DOCK3, DOCK4, DOCK5, DOCK6, DOCK7, DOCK7-DT, DOCK8, DOK1, DOK2, DOK3, DOLK, DONSON, DOP1A, DOP1B, DOT1L, DPAGT1, DPCD,
DPEP2, DPEP3, DPF1, DPF2, DPF3, DPH1, DPH3, DPH5, DPH5-DT, DPH6, DPH6-DT, DPH7, DPM1, DPM3, DPP10, DPP10-AS1, DPP3, DPP4, DPP8, DPP9, DPPA4, DPY19L1, DPY19L2P1, DPY19L2P3, DPY19L3,
DPY19L3-DT, DPY19L4, DPY30, DPYD, DPYSL2, DPYSL3, DPYSL5, DR1, DRAM1, DRAM2, DRAP1, DRAXIN, DRC10, DRC11, DRC12, DRC2, DRC3, DRC4, DRC8, DRC9, DRD1, DRD2, DRD3, DRG1, DRG2,
DROSHA, DSC2, DSCAML1, DSCR9, DSE, DSEL, DSEL-AS1, DSG2, DSG2-AS1, DSG3, DSN1, DSP, DSP-AS1, DST, DSTN, DSTYK, DTD1, DTD2, DTHD1, DTL, DTNA, DTNB, DTNBP1, DTWD1, DTWD2,
DTX1, DTX3L, DTX4, DTYMK, DUBR, DUS1L, DUS2, DUS3L, DUS4L, DUSP1, DUSP10, DUSP11, DUSP12, DUSP13B, DUSP14, DUSP16, DUSP18, DUSP19, DUSP2, DUSP22, DUSP23, DUSP28, DUSP3, DUSP4, DUSP5,
DUSP6, DUSP7, DUT, DUT-AS1, DUX4L37, DVL1, DVL2, DVL3, DXO, DYM, DYNC1H1, DYNC1I2, DYNC1LI1, DYNC1LI2, DYNC1LI2-DT, DYNC2H1, DYNC2I1, DYNC2I2, DYNC2LI1, DYNLL1, DYNLL2-DT, DYNLRB1, DYNLRB2, DYNLT1, DYNLT2,
DYNLT2B, DYNLT3, DYNLT4, DYNLT5, DYRK1A, DYRK1B, DYRK2, DYRK3, DYRK3-AS1, DYRK4, DYSF, DZANK1, DZIP1, DZIP3, E2F1, E2F3, E2F4, E2F5, E2F6, E2F7, E2F8, E4F1, EAF1, EAPP, EARS2,
EBAG9, EBAG9P1, EBF1, EBF4, EBI3, EBLN3P, EBNA1BP2, ECD, ECE1, ECE1-AS1, ECE2, ECH1, ECHDC1, ECHDC2, ECHDC3, ECHS1, ECI1, ECI2, ECI2-DT, ECPAS, ECSIT, ECT2, EDAR, EDARADD, EDC3,
EDC4, EDEM1, EDEM2, EDF1, EDN1, EDN2, EDRF1, EDRF1-DT, EEA1, EED, EEF1A1, EEF1A1P23, EEF1A1P4, EEF1A1P45, EEF1A2, EEF1AKMT1, EEF1AKMT2, EEF1AKMT3, EEF1B2, EEF1D, EEF1E1, EEF1G, EEF1GP3, EEF2, EEF2K,
EEF2KMT, EEFSEC, EEIG1, EEIG2, EEPD1, EFCAB11, EFCAB12, EFCAB13, EFCAB14, EFCAB14-AS1, EFCAB7, EFEMP2, EFHB, EFHC1, EFHC2, EFHD1, EFHD2, EFL1, EFNA1, EFNA3, EFNA4, EFNA4-EFNA3, EFNA5, EFNB1, EFNB2,
EFR3B, EFTUD2, EGFL7, EGFLAM, EGFLAM-AS2, EGFLAM-AS5, EGFR, EGFR-AS1, EGLN1, EGLN2, EGLN3, EGOT, EGR1, EGR2, EGR3, EHBP1, EHBP1L1, EHD1, EHD2, EHD3, EHD4, EHF, EHHADH, EHMT1, EHMT2,
EI24, EID1, EID2, EID2B, EIF1, EIF1AD, EIF1AX, EIF1B, EIF1P4, EIF2A, EIF2AK1, EIF2AK2, EIF2AK3, EIF2AK3-DT, EIF2AK4, EIF2B1, EIF2B2, EIF2B3, EIF2B4, EIF2B5, EIF2D, EIF2S1, EIF2S2, EIF2S3, EIF3A,
EIF3B, EIF3D, EIF3E, EIF3F, EIF3G, EIF3H, EIF3J, EIF3J-DT, EIF3K, EIF3KP1, EIF3L, EIF3M, EIF4A1, EIF4A2, EIF4A3, EIF4E, EIF4E2, EIF4E3, EIF4EBP3, EIF4ENIF1, EIF4G1, EIF4G2, EIF4G3, EIF4H, EIF5,
EIF5A, EIF5A2, EIF5B, EIPR1, ELAC1, ELAC2, ELAPOR1, ELAPOR2, ELAVL1, ELAVL2, ELAVL4, ELF1, ELF2, ELF3, ELF4, ELFN1, ELFN1-AS1, ELFN2, ELK1, ELK1P1, ELK3, ELK4, ELL, ELL2, ELL3,
ELMO1, ELMO2, ELMO3, ELMOD1, ELMOD2, ELMOD3, ELN, ELOA, ELOA-AS1, ELOA2, ELOB, ELOC, ELOF1, ELOVL1, ELOVL2, ELOVL2-AS1, ELOVL4, ELOVL5, ELOVL6, ELOVL7, ELP1, ELP2, ELP3, ELP5, ELP6,
EMB, EMBP1, EMC1, EMC10, EMC2, EMC3, EMC4, EMC6, EMC7, EMC9, EMD, EME1, EME2, EMG1, EMG1-1, EMID1, EMILIN2, EML1, EML2, EML3, EML4, EML5, EMP1, EMP3, EMSY,
EMSY-DT, EMX1, EMX2, EMX2OS, EN2, EN2-DT, ENAH, ENC1, ENDOD1, ENDOG, ENDOV, ENG, ENGASE, ENKD1, ENKUR, ENO1, ENO1-AS1, ENO3, ENOPH1, ENOSF1, ENOX1, ENOX2, ENPP1, ENPP2, ENPP3,
ENPP4, ENPP5, ENSA, ENSG00000004866, ENSG00000063587, ENSG00000064489, ENSG00000100101, ENSG00000103472, ENSG00000105793, ENSG00000105889, ENSG00000111671, ENSG00000111780, ENSG00000111850, ENSG00000112541, ENSG00000115239, ENSG00000116957, ENSG00000118990, ENSG00000119812, ENSG00000120341, ENSG00000120709, ENSG00000122043, ENSG00000124224, ENSG00000124593, ENSG00000125695, ENSG00000126861,
ENSG00000130703, ENSG00000132832, ENSG00000133961, ENSG00000136315, ENSG00000137843, ENSG00000139323, ENSG00000140650, ENSG00000141858, ENSG00000141979, ENSG00000142539, ENSG00000144785, ENSG00000145075, ENSG00000145391, ENSG00000145979, ENSG00000149557, ENSG00000150526, ENSG00000151067, ENSG00000152926, ENSG00000154874, ENSG00000156273, ENSG00000158169, ENSG00000158747, ENSG00000159216, ENSG00000159239, ENSG00000159247,
ENSG00000159712, ENSG00000162840, ENSG00000163156, ENSG00000163602, ENSG00000164053, ENSG00000166104, ENSG00000166848, ENSG00000167774, ENSG00000167807, ENSG00000168852, ENSG00000169084, ENSG00000169093, ENSG00000170919, ENSG00000171570, ENSG00000172014, ENSG00000173366, ENSG00000174840, ENSG00000175170, ENSG00000176124, ENSG00000176659, ENSG00000176700, ENSG00000176933, ENSG00000177337, ENSG00000177418, ENSG00000177738,
ENSG00000177822, ENSG00000178458, ENSG00000178636, ENSG00000178734, ENSG00000178882, ENSG00000179082, ENSG00000179101, ENSG00000180071, ENSG00000180221, ENSG00000180385, ENSG00000181135, ENSG00000181222, ENSG00000181741, ENSG00000182109, ENSG00000182621, ENSG00000183148, ENSG00000183308, ENSG00000183514, ENSG00000183586, ENSG00000183674, ENSG00000184220, ENSG00000184414, ENSG00000185041, ENSG00000185168, ENSG00000185203,
ENSG00000186047, ENSG00000186184, ENSG00000186301, ENSG00000186369, ENSG00000186448, ENSG00000186854, ENSG00000187534, ENSG00000188002, ENSG00000188185, ENSG00000188223, ENSG00000188280, ENSG00000188365, ENSG00000188459, ENSG00000196085, ENSG00000196096, ENSG00000196295, ENSG00000196605, ENSG00000196951, ENSG00000197099, ENSG00000197182, ENSG00000197536, ENSG00000197912, ENSG00000197943, ENSG00000198106, ENSG00000198211,
ENSG00000198923, ENSG00000198948, ENSG00000199927, ENSG00000200084, ENSG00000202360, ENSG00000203321, ENSG00000203441, ENSG00000203497, ENSG00000203546, ENSG00000203706, ENSG00000203709, ENSG00000203761, ENSG00000203804, ENSG00000204055, ENSG00000204060, ENSG00000204121, ENSG00000204188, ENSG00000204685, ENSG00000204709, ENSG00000204860, ENSG00000205361, ENSG00000205534, ENSG00000205622, ENSG00000205625, ENSG00000205716,
ENSG00000205794, ENSG00000205822, ENSG00000206120, ENSG00000206417, ENSG00000206549, ENSG00000206828, ENSG00000211808, ENSG00000212528, ENSG00000212978, ENSG00000213018, ENSG00000213032, ENSG00000213160, ENSG00000213172, ENSG00000213204, ENSG00000213205, ENSG00000213209, ENSG00000213228, ENSG00000213297, ENSG00000213310, ENSG00000213355, ENSG00000213443, ENSG00000213526, ENSG00000213630, ENSG00000213644, ENSG00000213673,
ENSG00000213786, ENSG00000213888, ENSG00000213904, ENSG00000214106, ENSG00000214189, ENSG00000214222, ENSG00000214265, ENSG00000214289, ENSG00000214347, ENSG00000214369, ENSG00000214559, ENSG00000214659, ENSG00000214796, ENSG00000214807, ENSG00000214826, ENSG00000214900, ENSG00000214999, ENSG00000215067, ENSG00000215154, ENSG00000215158, ENSG00000215177, ENSG00000215296, ENSG00000215380, ENSG00000215440, ENSG00000215464,
ENSG00000215483, ENSG00000215790, ENSG00000215838, ENSG00000215864, ENSG00000215878, ENSG00000216378, ENSG00000216519, ENSG00000216523, ENSG00000216621, ENSG00000216775, ENSG00000217094, ENSG00000217268, ENSG00000217372, ENSG00000217801, ENSG00000217825, ENSG00000218180, ENSG00000218574, ENSG00000218586, ENSG00000218749, ENSG00000219553, ENSG00000219928, ENSG00000219993, ENSG00000220204, ENSG00000220347, ENSG00000220378,
ENSG00000220412, ENSG00000220804, ENSG00000221184, ENSG00000221514, ENSG00000221990, ENSG00000223282, ENSG00000223349, ENSG00000223398, ENSG00000223419, ENSG00000223458, ENSG00000223473, ENSG00000223475, ENSG00000223478, ENSG00000223479, ENSG00000223485, ENSG00000223503, ENSG00000223508, ENSG00000223559, ENSG00000223595, ENSG00000223635, ENSG00000223653, ENSG00000223669, ENSG00000223725, ENSG00000223734, ENSG00000223741,
ENSG00000223745, ENSG00000223768, ENSG00000223774, ENSG00000223791, ENSG00000223797, ENSG00000223799, ENSG00000223804, ENSG00000223813, ENSG00000223935, ENSG00000224001, ENSG00000224032, ENSG00000224043, ENSG00000224078, ENSG00000224086, ENSG00000224110, ENSG00000224157, ENSG00000224263, ENSG00000224307, ENSG00000224311, ENSG00000224318, ENSG00000224321, ENSG00000224358, ENSG00000224361, ENSG00000224366, ENSG00000224418,
ENSG00000224441, ENSG00000224465, ENSG00000224467, ENSG00000224505, ENSG00000224547, ENSG00000224565, ENSG00000224579, ENSG00000224614, ENSG00000224616, ENSG00000224647, ENSG00000224666, ENSG00000224671, ENSG00000224680, ENSG00000224711, ENSG00000224727, ENSG00000224786, ENSG00000224807, ENSG00000224834, ENSG00000224886, ENSG00000224897, ENSG00000224988, ENSG00000225039, ENSG00000225046, ENSG00000225138, ENSG00000225173,
ENSG00000225176, ENSG00000225216, ENSG00000225226, ENSG00000225264, ENSG00000225336, ENSG00000225360, ENSG00000225402, ENSG00000225422, ENSG00000225446, ENSG00000225480, ENSG00000225506, ENSG00000225510, ENSG00000225511, ENSG00000225513, ENSG00000225642, ENSG00000225672, ENSG00000225675, ENSG00000225720, ENSG00000225727, ENSG00000225730, ENSG00000225746, ENSG00000225760, ENSG00000225762, ENSG00000225806, ENSG00000225813,
ENSG00000225850, ENSG00000225851, ENSG00000225864, ENSG00000225885, ENSG00000225905, ENSG00000225914, ENSG00000225938, ENSG00000225969, ENSG00000225975, ENSG00000225978, ENSG00000225979, ENSG00000225981, ENSG00000226025, ENSG00000226048, ENSG00000226067, ENSG00000226068, ENSG00000226193, ENSG00000226200, ENSG00000226212, ENSG00000226239, ENSG00000226243, ENSG00000226314, ENSG00000226355, ENSG00000226419, ENSG00000226435,
ENSG00000226441, ENSG00000226445, ENSG00000226472, ENSG00000226564, ENSG00000226570, ENSG00000226580, ENSG00000226592, ENSG00000226604, ENSG00000226652, ENSG00000226659, ENSG00000226664, ENSG00000226747, ENSG00000226803, ENSG00000226819, ENSG00000226822, ENSG00000226840, ENSG00000226853, ENSG00000226856, ENSG00000226864, ENSG00000226875, ENSG00000226881, ENSG00000226886, ENSG00000226912, ENSG00000226942, ENSG00000226944,
ENSG00000226945, ENSG00000226954, ENSG00000226965, ENSG00000226968, ENSG00000227008, ENSG00000227014, ENSG00000227036, ENSG00000227038, ENSG00000227078, ENSG00000227110, ENSG00000227141, ENSG00000227201, ENSG00000227245, ENSG00000227295, ENSG00000227398, ENSG00000227438, ENSG00000227486, ENSG00000227487, ENSG00000227492, ENSG00000227508, ENSG00000227540, ENSG00000227585, ENSG00000227634, ENSG00000227671, ENSG00000227702
